# MAML1-RBP-Jkappa- ICN1 complex

Organism: Rattus norvegicus
Source: Gene Ontology annotations
Aspect: cellular component
Evidence codes: IEA electronic annotation; ISO sequence orthology

A protein complex that consists of the intracellular domain of Notch1 (ICN1), the DNA-binding transcription factor RBP-Jkappa, and the transcriptional coactivator Mastermind-like-1 (MAML1); the complex is involved in transcriptional activation in response to Notch-mediated signaling.

Genes annotated directly (3):
- Rbpj (recombination signal binding protein for immunoglobulin kappa J region): part of, ISO
- Maml1 (mastermind-like transcriptional coactivator 1): part of, IEA; ISO
- Notch1 (notch receptor 1): part of, IEA; ISO

Identifier: GO:0002193
Synonyms: MAML1-CSL-ICN1; MAML1-CSL-Notch1 complex; MAML1-RBP-Jkappa-Notch1 complex
Parent terms: is a protein-containing complex
